Set: placentae
Species: Homo sapiens
Database: Harmonizome dataset GeneRIF Biological Term Annotations
Set type: biological term
Association: gene-biological term associations from literature-supported statements describing functions of genes
Measurement: association by literature curation

Genes (42):
NODAL, SLC16A2, GPX1, PGF, IL1RN, IGF2R, ESR1, ABCB1, HSD11B2, KDR, SLC16A10, GPX3, ESX1, CXCL12, AGTR2, ABCG2, COMT, RELA, LNPEP, STAT3, ACVR1C, LEP, MEST, IL1B, PAPPA2,
IGF1R, IGF2, CCN3, MIR424, H19, FLT1, MTHFR, SERPINB5, SLC22A3, DLX4, BGN, NOS3, CCN1, GPX4, MTHFD1, TGFB1, IDO1
